Set: RL7
Species: Homo sapiens
Database: Harmonizome dataset BioGPS Cell Line Gene Expression Profiles
Set type: cell line
Association: gene-cell line associations by differential expression of gene across cell lines
Measurement: gene expression by microarray

High expression (1383):
GGA2, RAB33A, PPP3CC, RASA2, RNGTT, RAPGEF5, RAPGEF1, MNDA, H1-5, HOXA1, LIAS, DEFA4, SCNN1B, AICDA, ALDH5A1, NEIL1, ZNF273, RELB, NFATC1, RASGRP2, RASGRP3, HCLS1, CD52, RIMS3, KLRG1,
IL21R, CXCR5, CXCR4, VNN2, PIK3IP1, SMAD1, YAF2, BANK1, ZFP69B, ARHGAP45, MAPK10, ALOX5AP, R3HCC1L, MAN2B1, BCAS4, CD80, MFNG, GRIK3, INPP5B, INPP5D, BRAF, POLM, IGHD, MAP4K2, CLEC2D,
TAF5L, CD37, HRK, STAP1, ZNF804A, SPRING1, PRDM2, CTPS2, RASSF2, LIMD2, CDK13, EPM2A, KIF2A, GABPA, ZNF324B, BACH2, PPP2R3B, CCT6B, ATF5, NCKAP1L, REL, SPINT3, KCNMB3, STAG3, LILRB1,
TCL1A, POLR1HASP, PAX5, PAX9, EPB41, SLC25A40, ATP8A1, ZBTB48, ERN1, ELMO1, ANKRD26, KLRK1, IKBKE, STK17B, LAPTM5, TRANK1, E2F5, E2F2, WDR33, IRF8, SYK, SLAMF1, ORC1, MTMR12, PPP1R16B,
HIVEP3, CCDC88C, PTK2B, POU2F2, GPSM3, ALOX5, TBC1D1, RUBCNL, GRAP, ST7L, FMO1, URB1, BTG2, RAB3GAP1, SORL1, TFEB, CD27, MCM3AP, RFX7, PLAGL2, RPS14P3, ZNF318, EIF2AK3, CD79B, SLC39A9,
SOS2, ELF1, ROCK1, RFC1, GAB1, PIGN, TMEM243, SEC22A, CBLB, IGLJ3, TCF3, BTK, PELI1, BRD3OS, WIPI2, GOT2, TRAC, RBM38, STK4, S100PBP, PUM2, RAD17, FLI1, SPI1, IGHA1,
LRRC75B, IMP4, UVRAG, SKA1, PLCL2, MYOZ1, C14orf93, ABI1, FCHSD2, GNA13, NHEJ1, DGUOK, ZNF277, CREB1, TANK, GTF2E2, CLNS1A, KHNYN, ZNF835, DCK, FBXL14, DYRK1A, PIAS1, ORAI2, LSM14A,
SP110, SHMT2, MSH6, ZBTB14, EEF1B2, CD40, TAOK3, NME6, ITSN2, PTDSS1, PALS2, PMS2P1, PIK3CA, DMC1, NCF4, TXNL1, EPS15, SUZ12, USP25, NOL9, THG1L, SHOC2, ABCB7, PMS2P3, UBE2J1,
PMPCB, NDC1, TFIP11, FAM114A2, ACADM, RCC1L, BBIP1, PLCG2, RSL24D1, PROSER1, HDAC7, SMC6, LYRM4, PUDP, SGPP1, SSBP2, ETS1, BCL6, HECA, WIPF1, BCAT1, PARP11, MLH1, FANCA, IQCB1,
CCDC88A, CEP135, PCCB, RHOBTB2, DDX31, SNAP23, MAPRE2, ST6GAL1, NFKB1, CHD7, RCBTB1, METTL4, MBD2, UPF1, HS2ST1, GMFG, PSMG2, CSNK1G3, ARHGEF7, CD38, EIF3H, PVRIG, LNPEP, HLA-DPA1, ITGAL,
CNR1, CTSS, CCDC106, IGLV2-23, ZNF141, ATAD5, FRAT1, SLC6A16, KIF21B, PTENP1, DENND4A, CSF2RB, CYBB, PLEKHA8P1, FOXO1, WDR76, CYP2C19, NOS1, ADAM28, WAS, BFSP2, QTMAN, IGLL3P, PARM1, BCL7A,
MEF2C, VPREB1, FCGBP, CCDC69, MYBPC2, DDN, KREMEN2, N4BP3, RCL1, TRD, NBR2, INHBE, TMPRSS11D, MLH3, TM6SF1, PIK3CG, CD48, DEPTOR, DEPDC5, MIS18BP1, KIAA0509, SEMA4A, IGL, CLEC1B, TBCC,
DUSP13B, PTPRC, SLC35E3, DOCK2, KLHL12, STS, TNN, MACO1, NFATC4, BLMH, RCC1, BIRC3, LAT2, WDHD1, PYCR1, ZHX2, LCP1, TYW1, QRSL1, TRAF4, WEE1, WAC, CBLL1, TRIM44, TCEA1,
PTEN, IL4R, EDEM1, NFX1, NEK9, ELOVL5, RPS6KA5, PHF3, KAT6A, WASF2, NECAP2, SCAF11, ZBED4, DNAJC12, ARID4A, SINHCAF, PISD, RPS3A, TSN, BRCA1, PDCD4, COX15, EIF4B, TRMT11, MRPL39,
GPR132, ZNF430, TOP2B, POLR2D, MYCNOS, CAMLG, RIPK2, TERF2IP, TACC3, NAA38, MEX3C, SSTR4, RRP8, FNTA, GSTZ1, MRPS33, RBMXL2, GTPBP8, KRT32, NUP210, CS, TRAK1, RPAP3, MED28, CPSF4,
ANKHD1, NADK, TPD52, ZCCHC2, KLHL21, PHB2, ADPRH, IGBP1, TICAM1, SMAD4, METAP1, RNF220, MLLT10, DPH5, CYTIP, LIPE, SETDB1, WDR41, FAM117A, GART, HPS1, TOPBP1, NCAPD2, ME2, SMARCC1,
LSM14B, STAT6, ZSCAN32, WDR48, AFG3L2, LRBA, R3HDM1, FCN3, FGF22, PTGER4, PMS2P2, SIK3, IL16, CD74, HLA-DQB1, TAF4B, GPR65, HLA-DOB, HLA-DQA1, LYL1, POU2AF1, RAD51B, IRAG2, SYNE1, RGS13,
GNG7, HLA-DMA, ZNF646, FOLH1, ZC4H2, KDM5D, SLC43A1, IGHM, CTDP1, ISG20, CD19, PLEK, KLRC3, ZNF586, HNF4G, RAB4B, IRF5, TNFRSF17, ZNF253, NLK, BLNK, LTB, CD72, SPIB, PLEKHA2,
BCL11A, FKBP5, HLA-DRA, PRDM10, BMP7, BRWD1, MGAT3, LRRK1, PRKCD, MFHAS1, TMEM131L, RB1, IHH, PTPN18, ATP5PO, CCT8, TFDP2, USP16, CEP152, EIF3D, CCNG2, MTF2, METAP2, AMMECR1, HAUS4,
ACAA2, GRB2, PEX5, KDM5A, ZNF93, RNF34, PPM1G, DUS4L, RCHY1, TRAPPC6A, DARS1, DTX2P1-UPK3BP1-PMS2P11, RFX5, PLEKHF2, ERH, DGKD, ATP6V0A2, CEP57, EXOSC5, USP7, POT1, HIGD2A, INTS9, RMND5A, NFKBIE,
ILRUN, CDH22, STYXL1, LEMD3, UIMC1, MIOS, OXA1L, TCF4, EXOG, RMND5B, ZBTB33, SRRD, EIF3A, CCND3, RNF126, CBFB, RBMX, USP10, PRKACB, TGFBRAP1, IL23A, SNRPD1, H3C11, STK10, HMGXB4,
CRLF3, BCKDHB, ZNHIT3, SMIM7, ORC5, LETMD1, KCTD20, RAPGEF2, MOB1A, CREBZF, CELF1, NEMP1, CDK14, RPIA, IGF2BP3, ARHGDIB, MMS19, SLC25A12, TAS2R4, POLR3E, NELFA, HMCES, PHLPP1, TFR2, SLC25A6,
TDP1, SNRPA, OTOR, IKZF1, EMG1, TRAF6, HAUS5, HMBOX1, DDX39A, NUP205, MCTP2, SYMPK, CORO1A, EVI2B, AIF1, BCL2L11, FGR, MS4A1, GPR18, HDAC5, ARHGAP25, TIMM50, KCNK12, VPREB3, CD22,
CD180, CAB39L, CBL, HLA-DRB1, GFI1, HLA-DPB1, MRM1, LMO2, NCF1C, NR3C2, ZNF589, CD79A, RASAL1, PIM1, ZNF117, SPO11, KYAT1, STARD7, TMEM156, CEP97, IL2RG, XPO7, DUSP2, PASK, RABGAP1L,
PPAT, THAP12, CCDC28A, MYL1, UCP2, SERPINI2, KLHL7, ZCCHC10, H2BC14, YEATS2, BCL2, NLE1, SETD6, GMIP, RALBP1, EAF2, EIF3E, ING3, NRF1, H4C3, ARHGAP19, ZNF394, SLC7A1, LPCAT3, GRK2,
CFAP298, SH2B2, ZBTB1, SYNRG, SPAST, ARIH2, RAD21, SBF1, FOXN2, RBBP8, GCM1, CHMP7, NPAT, STX7, CSK, JCHAIN, TMEM131, CNPPD1, FAM53B, ATM, CARM1, ZNF91, SLBP, PMS2P5, GTPBP1,
RPL13A, KCNQ1DN, BBC3, NAP1L1, MRPS27, CRX, INTS12, PRKG2, ICAM3, RBM28, C10orf88, LUC7L2, ATG10, PER2, PAXIP1, CDKN1B, NOL4, CASD1, CNOT8, KIF15, OR2F2, MCUB, IPCEF1, ZNF107, SWAP70,
PLK4, CCNB1IP1, RRN3P1, USP34, PEX26, MARK2, TBL1X, ADD2, OSBPL3, TRIM33, RNF41, RPL10L, TMEM97, TRAF3, NUDCD3, USP2, FRMD1, KLHL24, SLC3A1, RFC3, TBC1D22A, HSF2, POLR1F, MIEF1, MCM2,
RAB3GAP2, USP14, ADIPOR2, UBE3A, PSPC1, HSD17B8, ARHGEF26, YY1, H2AC15, FMO4, ARK2N, SLC25A30, TBL1Y, CNOT1, GTF2A1, FSHB, UPF3B, SCYL2, P2RX5, GAS8-AS1, MCM3AP-AS1, PIM2, ADAM20, IGLL1, APBB1IP,
SV2B, RABL3, CBFA2T3, CCDC28B, CD84, MAP4K1, LCK, FBXW7, BLK, TXLNG, ICOSLG, CHEK2, SPRR2B, YPEL1, CCP110, OR3A1, FERRY3, ACSBG2, UBXN1, CD53, S1PR4, DSC1, RGS19, EIF4H, HLA-DMB,
IGHV5-78, BUB1B, SPPL2B, GPR17, WDTC1, KCTD7, QARS, ADA, TAS2R10, NIPA2, CLASP2, LEF1, NAT10, ABHD17B, GCHFR, CDC40, BICRAL, MTRF1, IKZF5, NCOA3, FBXO22, LONP1, SYF2, PPP2R5C, PUM3,
MRPS35, SMARCA4, TBPL1, TBC1D4, SDAD1, DLEU1, IRAK4, ZNF267, GNAZ, SUSD6, ANGEL1, GPLD1, NFYC, FGD6, TRGV5, ARHGEF6, FN3K, NFATC3, TGS1, PPP1R8, RNF122, RPUSD2, MAPKAPK5-AS1, WNK1, TRMT2A,
RPL10A, DUSP22, HIVEP1, AGGF1, KLRC4, PEG10, RSF1, SLC38A1, TUBGCP3, BNIP1, PHC1, PYROXD1, UPF2, GGA1, GMEB2, LDAH, ZNF24, GGTLC2, TBL1XR1, NUDT21, TCERG1, ARL5A, TRA2B, RYR2, TMEM39B,
PAN2, ZNF675, ZNF10, HIVEP2, NUDT1, MYB, PDK1, CNDP2, CLDN8, CCNI, RPS6KA1, KRCC1, SEPTIN7, SH3BGRL, PARP1, KDM7A, HCK, RFTN1, CENPM, SLC68A1, SETD2, ELP3, MEF2A, LIN28A, CEP76,
RPL18, SEL1L3, CD69, KHDRBS1, LOC81691, CD83, KMT5A, TP63, RNFT2, PSD4, RHOH, PLA2G15, NALF2, LSP1, SASH3, PPM1E, SLC2A5, KCNN3, TTC9, KRTAP4-7, CYFIP2, ZNF227, ALG6, TMA16, EZR,
CCNA2, DCAF1, PAIP2B, RDH8, KPNA3, ZNF747, TNR, RPRD1A, ZNF787, CLEC4M, NFKBIB, BAZ1B, MARCHF1, MDM4, LILRB2, CCDC25, PIAS2, REV1, ESPL1, FRYL, PDE4A, RPL23AP32, TRMT13, TMPO, KCNAB2,
TOMM70, IPO5, SNAP91, CLCA4, GTF3A, MKNK2, SCMH1, CSNK2A1, DOK3, GINS3, SCGB2A2, PHF20L1, ADGRE3, MYC, OXCT1, EIF3F, SST, SMARCA5, SLC49A3, DLST, ATF4, KLK12, WBP11, ITGB3BP, SMC3,
CUTC, CNTN5, EIPR1, MYF6, GTPBP3, IER3IP1, EZH2, ZC3H4, TRIM17, CDT1, HTRA2, RPS21, DNAH3, CD5L, RPS6, TRIM26, MBNL1, DIRAS2, CHD4, FBXO11, PSIP1, SNRPE, CSNK1G2, ANKZF1, PIBF1,
TRAPPC8, POLG2, CAMKMT, PSME4, GIT2, IFNAR1, BYSL, CUL1, TADA2A, GABPB1, GLRA2, PTPN2, MTNAP1, BRCA2, RPA3, RBMX2, RAD51, MYOM1, PCM1, RASA4, ZNF197, POLR3C, FAM182A, RBL2, ZNF154,
EZH1, SYNE2, ZG16, SKAP2, RITA1, ZNF592, EIF3L, CORO7, RAG2, COG5, GINS2, UBE2N, GZMH, DDX23, SEPTIN6, ZNF202, KIF26B, CBLN1, PLCXD1, PNOC, KLF13, PTPRCAP, ZNF33B, AIPL1, DENND2D,
PTPN22, SIT1, RGS16, SYNE3, FHIT, PTPN7, TMEM140, VAMP1, TEX13B, ADAMTS7, LY86, TMCO6, CCR7, ARHGAP15, TBC1D31, RAMP3, ANKRD46, EYA3, EHD1, LYPLA1, CNOT7, HLA-DOA, COQ8A, CAD, PPP2R2A,
ZNF816, LGTN, DHPS, POLD4, CLDN10, WDR4, UTY, SCYL3, DCAF11, UBR7, BRD4, P2RX1, NAIP, ATXN2L, ADCK2, DDX28, ARHGAP4, WDCP, RAD54L2, PPP1R12A, PGAM2, FAM216A, MYCBP2, SYCE1L, TERF2,
ZBED1, SNIP1, MED25, MRS2, SDK2, MYBL2, MEN1, CEP63, TOR3A, PDS5A, PAPOLA, CAPN6, PPA1, CARTPT, ZNF280B, OSBPL10, NDUFAF3, RAB28, NCK1, PPP1CC, ELF2, CCDC57, SS18L2, CDC27, CLASRP,
CCDC134, CDCA8, HCRTR2, RWDD2B, NFYB, TLK1, KIF5A, DNMT1, ZC3H15, NPM3, AIP, DIDO1, LOC79999, EIF4EBP2, SLC18A1, ST6GALNAC4, GSTCD, DMAC2L, VPS33A, GDI2, ASTE1, ASF1B, LIG3, RPS9, GOLGA6A,
HIP1R, PRMT3, LIG1, RARA, TASOR2, RECQL5, SMCHD1, CASP8AP2, POLD2, SOD1, NDST2, POLR3B, ZC3H7A, TBP, MUTYH, AXIN1, MRPS15, AGPAT5, IGLV3-19, FLRT1, TAF1B, SCD5, NIPSNAP3B, PAQR4, KIAA0040,
STAU2, PUS7L, SEPHS1, RAP1GDS1, POF1B, CHRNB4, RGS11, PARN, RPS4Y1, AZU1, ATAD2B, HCRTR1, MTSS2, BAZ2B, NSG2, LAG3, MME, SRSF10, MEFV, ING4, RNASEH2B, IL7R, EHMT1, ITGB2, RGCC,
ICAM2, ZFY, ACAP1, FCER2, ARFGAP2, CLK4, WARS2, CTDSP2, EPRS1, OBI1, H2BC13, PIK3CD, ZNF76, U2AF1, SCGB1D2, SLC25A17, EXOSC7, PCID2, PYHIN1, IFNGR2, PDYN, ABCG5, MCM3, RTRAF, CYP17A1,
PMAIP1, PDE4B, PVALB, OTUD7B, SUPT16H, GYPC, GIMAP4, MRPL48, PRPS1L1, SERF2, AFF2, MED21, RNMT, NOLC1, DELEC1, NXT2, MAX, CCDC81, FBXL4, VAMP8, ANAPC5, KIR2DL5A, YEATS4, RNF187, FAU,
SLC25A38, CT62, MRPL42, SMG9, MGA, SF1, DAO, DUT, TSPY1, PAICS, ZNF451, DHFR, RMI1, CHEK1, CHD9, MCMBP, MED6, PNP, TLR1, CEP192, SLC25A46, ATP5MG, NUP153, TUBGCP5, TAF7,
CRTAC1, KRIT1, SNRNP35, CENPA, FBXO40, LINC02249, ZCCHC8, PAAF1, PPIH, TRIM13, IL5, ZBTB25, SRP72, R3HDM4, CPSF6, TBC1D5, UBE2I, DNAJC2, TAPT1, PTTG2, VRK1, ATF7IP2, ECSIT, RPSA, REV3L,
DONSON, PRELID3A, SMARCB1, ZNF12, COL10A1, FANCE, ST14, PLXDC1, NDC80, PHTF2, ERCC5, AUNIP, GTF3C3, GUCA1A, SLC37A4, HSP90AB1, MASP2, GPALPP1, NLGN3, ABHD18, RABEP1, AKAP10, PBX2, GTF2B, ZNF473,
TLE6, TSHZ2, EFNA2, NT5C, KDM4B, SMARCC2, GYPB, GML, FAF1, NPFF, E2F8, COQ8B, LST1, TMEM59L, PDPR, SLC7A7, LINC00339, POLQ, COA1, AIM2, RERE, STMN1, CYREN, IL21, SEM1,
TFB1M, MYOC, EVI2A, HNRNPC, SAE1, PITX1, CACNA1H, ACTMAP, MCCC1, AP3S1, CBX5, C9orf40, CATR1, CSNK2A2, APLNR, EBAG9, GSTT4, BCL7B, PWP2, STK26, LRCH4, EDEM3, KCNC2, EIF2B1, SP140,
DLD, TBC1D15, CTCF, NYX, HRH3, PCK2, CYP2B7P, SLC15A2, KLF12, TAF5, ZNF551, ANKMY1, OGFOD1, DAPP1, TAB1, ERP29, KCNJ4, TTC27, SV2C, FOLR2, ASNS, COG2, TIMM9, ADCY3, PSD,
SCAF4, MAT2B, RAN, MPHOSPH8, OR1D2, PPP4R3A, GVINP1, CD81, SYT17, SEC62, UBXN7, ITFG2, USPL1, SMPD2, MTMR1, BORCS6, CEP350, TSPOAP1, ABCC8, INSL4, OGG1, MC4R, BARD1, ZNF195, DDX50,
BPTF, ABRAXAS2, POLR2J, AGXT, CASC3, SLC23A2, MTA1, PRKRIP1

Low expression (658):
HSPA5 SYNJ2BP MGST3 ZER1 ZMYND11 DERL2 SIGMAR1 ODF2 MORF4L2 COG7 GPC4 VAT1 ANKEF1 CSTB PSAP GSS DSTN FTH1P5 HPCAL1 LGMN MT1H PDE8A YES1 NDEL1 TMSB10
PSMC5 MT2A TXN SEC61B AP2S1 ANXA4 MRFAP1L1 TAX1BP3 MT1X RPN1 CTBP2 MTCH1 RARS1 GADD45A AGRN SELENOW PSMD2 PNMA1 GALNT11 NQO2 MT1G GTF2IRD1 HSPB1 CAMSAP2 PPIB
GNAQ APP TPD52L2 PI3 RAB14 PRNP LMAN2 CIZ1 ALDOA CRYBG3 ADAM9 FTH1 GALNT2 RRAGA SSH1 CREB3L2 LTBP3 NDUFA8 FLNA FAM50A RAB13 ANXA5 PEMT BAG3 CD151
AFF1 DAD1 ANXA2P2 RXRA GNA11 QSOX1 ACO1 NCOA6 SLC30A1 SLC31A1 TUBB6 BLVRA CTNNA1 RALB SH3GL1 DAG1 PALLD ABCA7 RYK ETHE1 B4GALT5 ZNF512B ATP6AP2 NFIL3 DUSP3
DYNC1H1 AK1 CASK SLC25A24 CRY1 LAPTM4B SEPTIN8 IDH1 PSMB7 SEPTIN10 DST VPS37B ADGRA3 ARHGEF3 ZYX SNX24 CRTC3 CTSB CHMP6 WSB2 ITGAV GAS2L1 TPM1 POMGNT1 BTD
STXBP1 PRR4 DUSP14 TBC1D9B IGF2R LAMP2 HOMER1 RCAN1 CRK PLOD3 BMPR1A CTNND1 MPRIP MLEC SEMA4C HEBP1 PIP4K2C CST3 CERS6 PANX1 UGDH CSRP1 GAPVD1 RNF11 KLF6
SLC30A9 NCK2 TMEM14A ITGB5 CTTN TOB1 P4HB THOC6 PDXK ACVR1 ASAP2 SH3BP4 RHBDF1 LGALS3 PFN1 SNX7 S100A13 PGRMC1 NPC2 MLF1 TCAF1 TMED2 SERPINB6 SRR BTBD3
IL6ST RCN1 NANS ATP2B4 PHACTR2 SCML1 FHL2 GNG10 EPHA2 PTTG1IP CYFIP1 CHST12 ATP1B1 CDR2L TCEAL9 ALDH7A1 CDC42BPA INPP5A CEBPD ATRN TLE1 TP53BP2 TIMP1 TOR1B TMEM38B
IQCE FHIP2B CNNM4 NAB1 FZD6 ACTG1 PTPN12 OAT STAT3 COQ4 CAPN2 RTL8C TCEAL4 H2AC25 TJP1 CORO1C FUBP3 ANXA1 RHOBTB3 SPR TVP23B PDIA6 PRSS23 ECI2 CD63
VPS26A KDELR3 DYNLRB1 HEXB EMC3 ECE1 RNASET2 RPN2 MBOAT7 ARHGAP5 EIF4A1 FAT1 LZTFL1 PIGT NCKAP1 PYGL JUN RRBP1 EXOSC4 MFF DDR1 FBXW2 EDEM2 TMEM222 CDK2AP1
RHOC CAP2 ATP2C1 UPP1 SOCS6 CBR1 FKBP9 PLS3 SS18L1 KIF3B TUFT1 AHNAK AP2M1 PIMREG CCND1 SDC1 UNC13B LGALS3BP PLXNA1 DYNLT1 FNBP1L ANXA2 RAI14 GNG12 ACTN1
DYNC1LI2 SPATA20 RPS27L DOCK1 PRAF2 BCAP31 PIR SFXN3 MARCKS EXT1 SLC35D2 GPR107 FAM131A MXRA7 ENAH DPM3 ADI1 MAPK7 PTPRK HSP90B1 CENPB RTN4 LAMC1 ST7 NBL1
TMEM214 TEAD4 ITGA6 PUF60 PRKAG1 PDIA4 OSBPL1A PAM PPDPF PERP MT1E EMD CD99 HACD1 AMOTL2 GULP1 SPATS2L AGAP1 ASPH VPS37C BEX3 SLC9A1 HSDL2 PHLDA2 NXN
SLC10A3 TWF1 RNF24 PSMD12 ALDH3A2 TIMCC AOPEP LAPTM4A RNF130 SPTAN1 LMNA TMEM184B CCSER2 BHLHE40 GOLGA1 CD58 PLEKHA5 GSTM4 NPHP4 KIFBP TGIF1 ELP1 TMEM43 SUCO MICA
SERPINH1 GPAA1 TRPC4AP TSPO SLC26A10P NOL3 GOLM1 OPTN ITM2B ARPC1A DYNLL1 TIMM22 DNAJB1 APMAP ZNF358 ZCCHC24 LRRC59 B3GNT1 BBLN LRPAP1 PORCN HIBCH MAGED2 NQO1 RAB1A
SLC35B1 CYP3A4 COPZ2 MYO6 MET TM9SF1 MAPKAP1 MEIS3P1 HSBP1 ARFIP2 EPHX1 NUCB1 CDC14B SGPL1 HEXIM1 MINPP1 CCDC92 TP53I3 NR2F2 PARVA UAP1 PCYOX1 ITGB1 MICALL1 POLR2L
AP2A2 PSEN2 PSMB6 GLB1 NFIB TNS3 C2CD2 FARP1 DDAH1 SOWAHC EGR1 MYO10 TSPAN6 LGALS1 METRN SCAND1 CTSL SLC2A4RG COX5B NDFIP1 RRAS CKAP4 CSRP2 RBM39 RDH5
MYO1B ACP6 FLNB RDX KDELR2 PLOD2 LGALS8 RAB11FIP5 YAP1 SLC4A2 ARFGAP3 RCN2 CSNK1A1 KDM5B SDC4 NME4 EPB41L2 OCRL SOX4 PON2 S100A6 ATP9A RIDA HIGD1A STEAP1
PIGG LRP3 SMARCA1 TOM1L1 CBY1 COPB2 GNAI1 ZDHHC7 HOMER3 GNS ATXN1 ARHGEF17 MANF DDX3X FNDC3B TBC1D9 AKT3 LAMB1 GPC1 PRKCA NECTIN2 TRIP10 FERMT2 PRDX4 GLE1
BSG TTC23 RHOB CTSA DNASE1L1 BAMBI IL13RA1 BIN1 H2BC12 VAMP3 DNAJA1 PPP2CB DHX32 STEAP3 FAM13A MYO1C MFGE8 IER3 PXDC1 CTNNB1 GPD2 PCYT1A PMP22 PDGFA STAM
POGLUT2 TMEM39A MORF4L1 CANT1 MAN2B2 HIF1A SGSM2 ZBED8 BACE2 SOCS5 SCARB2 TNFRSF1A PARD3 TECR ZCCHC14 FAM114A1 DLG5 JMJD6 PDLIM5 PTP4A1 CAPRIN2 TXNDC9 CDC42BPB HSD17B4 SGK1
LAMB2 SH3BGRL3 MAP4K3 ID1 BCL7C ATG101 PEPD ACADVL CPNE3 FOSL1 KIF1B CRTAP ACTN4 ATP6AP1 PDSS2 SOX13 NPDC1 UBL3 ME1 CD320 CD46 ACP2 LYSET STT3A TST
VANGL1 S100A11 CD44 PIN4 NCSTN DPY19L4 DPM1 ENO2 SEC61A1 GOLGA2 NOTCH2 CDK16 DPM2 ARF4 UBC TSEN34 ZFYVE16 MAP1B TSPYL1 GPHN KATNIP LIMA1 AKAP12 GDI1 MID1
VCL HK1 F2R WWTR1 YIF1A DCUN1D4 PLEKHM1 NPTN RND3 PINK1 ARHGAP12 OBSL1 RAB5IF FSCN1 HOXB6 FAM171A1 COPG1 POR DPYSL2 AHR SEC16A SPATA2L FKBP2 ARMC9 EPAS1
FSTL1 CNN3 HLTF TMEM185B TSC22D1 PSMD5 NPLOC4 SMAD3 NRBP1 SHB TPBG HIP1 TFRC IGF2BP2 PDIA5 PTPN3 RAB2A PXN TBC1D16 CD9 DMXL2 TRIB1 EXT2 CORO1B WFS1
NACC2 PYGB MRTFB SH3YL1 TPST1 PSMC3 SLC38A7 APLP2 CAPG TMED7 HEXA BCL2L2 MYOF GUK1 CHPT1 SLC25A14 MACF1 PDIA3 SVIL CRIM1 DENND2B LMF2 PSMC4 LEPROT EPS8
CAV1 MED9 FAAP100 PRMT2 SYDE1 ADM HECTD3 PRCP
